Carey-Fineman-Ziter syndrome
Xenopus tropicalis, Alliance of Genome Resources disease annotations

A syndrome characterized by hypotonia, Moebius sequence (bilateral congenital facial palsy with impairment of ocular abduction), Pierre Robin complex (micrognathia, glossoptosis, and high-arched or cleft palate), delayed motor milestones, and failure to thrive.

Identifier: DOID:0080194
Synonyms: Congenital nonprogressive myopathy with Moebius and Robin sequence; congenital nonprogressive myopathy with Moebius and Robin sequences; congenital nonprogressive myopathy with Moebius sequence and Robin sequence; Moebius sequence, Robin complex, and hypotonia
Parent terms: is a muscular disease; is a Moebius syndrome; is a Weissenbacher-Zweymuller syndrome
Child terms with annotated genes: Carey-Fineman-Ziter syndrome 1 (1)
Evidence codes: IEA electronic annotation

Associated genes (1):
- mymk (myomaker, myoblast fusion factor): implicated via orthology, IEA based on mymk (Dre)
